Organism: Homo sapiens
Source: DisGeNET, all sources
Class: Disease or Syndrome

Score below 0.1, mostly text-mined (32):
CASR, ATP8B1, CPE, CRK, MAPK14, FUT2, GCG, GUCY2C, LSAMP, NR3C2, PLG, PRF1, PRKG2, MAPK1, RAP1A, SAA1, SAA2, SLC9A3, SPINK1, STX3, TAPBP, AIMP2, DGAT1, GRAP2, SH2D3A,
RAPGEF3, AHSA1, RNF19A, POLDIP2, LAMP3, PRSS57, MIR494

Disease: Diarrheal disorder
UMLS: C1290807
